CARBAMOYLCHOLINE
Homo sapiens, DGIdb

Targets (7):
- CHRM1 (cholinergic receptor muscarinic 1): agonist; DTC, GuideToPharmacology, TEND, TdgClinicalTrial
- CHRM2 (cholinergic receptor muscarinic 2): agonist; GuideToPharmacology, TEND, TdgClinicalTrial
- CHRM3 (cholinergic receptor muscarinic 3): agonist; ChEMBL, GuideToPharmacology
- CHRM4 (cholinergic receptor muscarinic 4): agonist; GuideToPharmacology
- CHRM5 (cholinergic receptor muscarinic 5): agonist; GuideToPharmacology
- CHRNA2 (cholinergic receptor nicotinic alpha 2 subunit): TEND, TTD, TdgClinicalTrial
- P2RY2 (purinergic receptor P2Y2): DTC
